Gene list: Leukotriene B4
Organism: Homo sapiens
Source: Harmonizome dataset CTD Gene-Chemical Interactions
Set type: chemical
Association: gene-chemical associations by manual literature curation
Measurement: association by literature curation
A leukotriene composed of (6Z,8E,10E,14Z)-icosatetraenoic acid having (5S)- and (12R)-hydroxy substituents. (Chemical Entities of Biological Interest Ontology, CHEBI_15647)
Link: http://ctdbase.org/detail.go?type=chem&acc=D007975

Genes (33):
- AKT1 (AKT serine/threonine kinase 1)
- ALOX5 (arachidonate 5-lipoxygenase)
- ALOX5AP (arachidonate 5-lipoxygenase activating protein)
- BAX (BCL2 associated X, apoptosis regulator)
- C5 (complement C5)
- CCL2 (C-C motif chemokine ligand 2)
- CCL5 (C-C motif chemokine ligand 5)
- CSF2 (colony stimulating factor 2)
- CXCL1 (C-X-C motif chemokine ligand 1)
- CXCL8 (C-X-C motif chemokine ligand 8)
- CYSLTR1 (cysteinyl leukotriene receptor 1)
- HMOX1 (heme oxygenase 1)
- HSD11B2 (hydroxysteroid 11-beta dehydrogenase 2)
- IFNG (interferon gamma)
- IL10 (interleukin 10)
- IL12B (interleukin 12B)
- IL13 (interleukin 13)
- IL1B (interleukin 1 beta)
- IL4 (interleukin 4)
- ITGB2 (integrin subunit beta 2)
- LTA4H (leukotriene A4 hydrolase)
- LTB4R (leukotriene B4 receptor)
- LTB4R2 (leukotriene B4 receptor 2)
- MAPK1 (mitogen-activated protein kinase 1)
- MAPK3 (mitogen-activated protein kinase 3)
- MCL1 (MCL1 apoptosis regulator, BCL2 family member)
- MGST1 (microsomal glutathione S-transferase 1)
- MMP9 (matrix metallopeptidase 9)
- MUC5AC (mucin 5AC, oligomeric mucus/gel-forming)
- NOS2 (nitric oxide synthase 2)
- PLA2G4A (phospholipase A2 group IVA)
- PPARA (peroxisome proliferator activated receptor alpha)
- SELL (selectin L)
